Organism: Nakaseomyces glabratus CBS 138
Source: Gene Ontology annotations
Aspect: molecular function
Evidence codes: IEA electronic annotation

Genes annotated directly (2):
- CAGL0E05742g: enables, IEA
- CAGL0H00869g: enables, IEA

GO term: 7S RNA binding
Binding to a 7S RNA, the RNA component of the signal recognition particle (SRP).
Identifier: GO:0008312
Parent terms: is a RNA binding
